FASUDIL
Homo sapiens, Enrichr library DGIdb Drug Targets 2024

Set type: protein targets of a drug or compound
Resource: https://dgidb.org/

Genes (26):
PRKCG, CHEK2, RPS6KA3, PRKD3, AURKB, MAP4K4, SGK2, PRKX, CDK7, PRKCQ, AKT3, ROCK2, CYP2D6, CYP3A4, RPS6KB1, CLK4, DAPK3, CDK5, GATA2, AKT1, PRKD2, LRRK2, ROCK1, CDK8, PRKACB,
PRKCD
